Compound: PD231756
Species: Homo sapiens
Database: Probes & Drugs

Targets (9):
- FTL (ferritin light chain): biochemical pActivity 4.45
- RORC (RAR related orphan receptor C): biochemical pActivity 4.78
- SKA: biochemical pActivity 5.95
- TGR: biochemical pActivity 4.4
- FBXO3 (F-box protein 3): biochemical pActivity 5.3
- KMT2A (lysine methyltransferase 2A): biochemical pActivity 4.55
- MEN1 (menin 1): biochemical pActivity 4.55
- NOD2 (nucleotide binding oligomerization domain containing 2): biochemical pActivity 5.26
- MITF (melanocyte inducing transcription factor): cellular pActivity 4.79
